Organism: Homo sapiens
Source: Enrichr library Rummagene kinases
Set type: gene sets mined from supplementary tables of open-access papers
Resource: https://rummagene.com/

Genes (14):
- B2M (beta-2-microglobulin)
- BABAM2 (BRISC and BRCA1 A complex member 2)
- BACH1 (BTB domain and CNC homolog 1)
- BAP1 (BRCA1 associated deubiquitinase 1)
- BARD1 (BRCA1 associated RING domain 1)
- BCL2 (BCL2 apoptosis regulator)
- BCL2A1 (BCL2 related protein A1)
- BCL2L1 (BCL2 like 1)
- BCL6 (BCL6 transcription repressor)
- BCOR (BCL6 corepressor)
- BCR (BCR activator of RhoGEF and GTPase)
- BIRC2 (baculoviral IAP repeat containing 2)
- BIRC3 (baculoviral IAP repeat containing 3)
- BLM (BLM RecQ like helicase)

Set: PMC10289641-medi-102-e34034-s001.pdf-1-AXL AXL
Study: PMC10289641
